Organism: Mus musculus (genes given as human orthologs)
Source: Harmonizome dataset MPO Gene-Phenotype Associations
Set type: phenotype
Association: gene-phenotype associations from phenotyping studies of knockout mice
Measurement: association by various assays depending on phenotype

Genes (9):
BMP7, CDKN1C, EDNRB, FOXC2, FOXF2, HOXA3, PRDM16, SALL3, TSHZ1

Gene list: abnormal soft palate morphology
any structural anomaly of the musculomembranous fold that partly separates the mouth and pharynx, located behind the hard palate in the adult (Mammalian Phenotype Ontology, MP_0003154)
Link: http://www.informatics.jax.org/searches/Phat.cgi?id=MP:0003154
